Organism: Sus scrofa
Source: Gene Ontology annotations
Aspect: biological process
Evidence codes: IEA electronic annotation; ISS sequence or structural similarity

Genes annotated directly (1):
- CDC42 (cell division cycle 42): involved in, IEA; ISS

Genes annotated directly: involved in, IEA (4):
KNSTRN, NEK2, RACGAP1, SPAG5

Further genes annotated to more specific terms (6):
BECN1, LOC102165761, KAT5, CDK1, SIRT2, KAT2B

GO term: regulation of attachment of spindle microtubules to kinetochore
Any process that modulates the frequency, rate or extent of the attachment of spindle microtubules to the kinetochore.
Identifier: GO:0051988
Synonyms: regulation of kinetochore-microtubule attachment
Parent terms: is a regulation of cell cycle process
Regulates: regulates attachment of spindle microtubules to kinetochore
Child terms with annotated genes: positive regulation of attachment of spindle microtubules to kinetochore (5); regulation of attachment of mitotic spindle microtubules to kinetochore (5)
